Gene set: DPH5
Species: Homo sapiens
Database: Harmonizome dataset Pathway Commons Protein-Protein Interactions
Description: diphthamide biosynthesis 5. This gene encodes a component of the diphthamide synthesis pathway. Diphthamide is a post-translationally modified histidine residue found only on translation elongation factor 2. It is conserved from archaebacteria to humans, and is targeted by diphtheria toxin and Pseudomonas exotoxin A to halt cellular protein synthesis. The yeast and Chinese hamster homologs of this protein catalyze the trimethylation of the histidine residue on elongation factor 2, resulting in a diphthine moiety that is subsequently amidated to yield diphthamide. Multiple transcript variants encoding different isoforms have been found for this gene. [provided by RefSeq, Jul 2008] (NCBI Entrez Gene Database, 51611)
Link: http://www.ncbi.nlm.nih.gov/gene/51611
Set type: interacting protein
Association: protein-protein associations from low-throughput or high-throughput protein-protein interaction data
Measurement: association by data aggregation

Genes (2):
HNF4A, UBC
